# Progenitor cells, Embryonic stem cells

Organism: Homo sapiens
Source: singleCellBase
Tissue: Embryonic stem cells

Markers, PMID 32946788 (3):
- HBZ (hemoglobin subunit zeta)
- HBE1 (hemoglobin subunit epsilon 1)
- HBA2 (hemoglobin subunit alpha 2)

Markers, PMID 32451506 (3):
- NKX2-1 (NK2 homeobox 1)
- SIX6 (SIX homeobox 6)
- SIX3 (SIX homeobox 3)

Markers, PMID 32451506 (4):
FOXA2, LMX1A, RSPO2, EN1

Subtypes: Primitive erythroid progenitors; Ventral forebrain progenitors; Ventral midbrain progenitors
Papers: Multi-layered Spatial Transcriptomics Identify Secretory Factors Promoting Human Hematopoietic Stem Cell Development | Modeling neural tube development by differentiation of human embryonic stem cells in a microfluidic WNT gradient
